Organism: Homo sapiens
Source: Harmonizome dataset Rummagene Transcription Factor Associations 2026
Set type: transcription factor
Association: gene-transcription factor associations from automated text-mining of biomedical literature
Measurement: association by text-mining

Genes (29):
- ATL1 (atlastin GTPase 1)
- COL21A1 (collagen type XXI alpha 1 chain)
- COL6A2 (collagen type VI alpha 2 chain)
- CTDSP2 (CTD small phosphatase 2)
- DTNA (dystrobrevin alpha)
- EPHA7 (EPH receptor A7)
- EVC2 (EvC ciliary complex subunit 2)
- FBN1 (fibrillin 1)
- FGF7 (fibroblast growth factor 7)
- GABARAPL1 (GABA type A receptor associated protein like 1)
- GIPC3 (GIPC PDZ domain containing family member 3)
- IQSEC3 (IQ motif and Sec7 domain ArfGEF 3)
- IRF2 (interferon regulatory factor 2)
- KIF5A (kinesin family member 5A)
- MB21D2 (Mab-21 domain containing 2)
- NEXMIF (neurite extension and migration factor)
- NTN4 (netrin 4)
- NXPH2 (neurexophilin 2)
- PPT2 (palmitoyl-protein thioesterase 2)
- RALYL (RALY RNA binding protein like)
- RNF122 (ring finger protein 122)
- RNF180 (ring finger protein 180)
- RPH3AL (rabphilin 3A like (without C2 domains))
- SCN1B (sodium voltage-gated channel beta subunit 1)
- SIRT4 (sirtuin 4)
- SPOCK3 (SPARC (osteonectin), cwcv and kazal like domains proteoglycan 3)
- TMTC1 (transmembrane O-mannosyltransferase targeting cadherins 1)
- XKR4 (XK related 4)
- ZNF385C (zinc finger protein 385C)

Gene set: PMC11295044-pnas.2403331121.sapp.pdf-216-ZNF33B_ZNF33B
Study: PMC11295044
